# Ectonucleotide pyrophosphatase/phosphodiesterase family

Organism: Homo sapiens
Source: Harmonizome dataset InterPro Predicted Protein Domain Annotations
Set type: protein domain
Association: protein-protein domain associations by sequence similarity to domain signatures
Measurement: association by computational motif search

Genes (7):
- ENPP1 (ectonucleotide pyrophosphatase/phosphodiesterase 1)
- ENPP2 (ectonucleotide pyrophosphatase/phosphodiesterase 2)
- ENPP3 (ectonucleotide pyrophosphatase/phosphodiesterase 3)
- ENPP4 (ectonucleotide pyrophosphatase/phosphodiesterase 4)
- ENPP5 (ectonucleotide pyrophosphatase/phosphodiesterase family member 5)
- ENPP6 (ectonucleotide pyrophosphatase/phosphodiesterase 6)
- ENPP7 (ectonucleotide pyrophosphatase/phosphodiesterase 7)

Link: https://www.ebi.ac.uk/interpro/entry/IPR024873
